# riboflavin biosynthetic process

Organism: Gallus gallus
Source: Gene Ontology annotations
Aspect: biological process
Evidence codes: IEA electronic annotation

The chemical reactions and pathways resulting in the formation of riboflavin (vitamin B2), the precursor for the coenzymes flavin mononucleotide (FMN) and flavin adenine dinucleotide (FAD).

Genes annotated directly (2):
- RFK (riboflavin kinase): involved in, IEA
- RFKL (riboflavin kinase): involved in, IEA

Identifier: GO:0009231
Synonyms: riboflavin anabolism; riboflavin biosynthesis; riboflavin formation; riboflavin synthesis; vitamin B2 biosynthesis; vitamin B2 biosynthetic process
Parent terms: is a riboflavin metabolic process; is a water-soluble vitamin biosynthetic process; is a flavin-containing compound biosynthetic process
